Disease: atrichia with papular lesions
Species: Xenopus tropicalis
Database: Alliance of Genome Resources disease annotations
Description: An alopecia characterized by irreversible hair loss during the neonatal period on all hear-bearing areas of the body followed by development of papular lesions all over the body that has material basis in mutations in the HR gene on chromosome 8p21.3.
Identifier: DOID:0060689
Synonyms: APL; papular atrichia
Parent terms: is a autosomal recessive disease; is a vesiculobullous skin disease; is a alopecia
Evidence codes: IEA electronic annotation

Associated genes (1):
- odc1 (ornithine decarboxylase 1): implicated via orthology, IEA based on Odc1 (Mmu)
